# positive regulation of histone acetylation (GO:0035066)

Organism: Homo sapiens
Source: miEAA, GO Annotations indirect mature

microRNAs (305):
hsa-let-7a-2-3p, hsa-let-7a-5p, hsa-let-7b-5p, hsa-let-7c-3p, hsa-let-7c-5p, hsa-let-7e-5p, hsa-let-7f-5p, hsa-let-7g-3p, hsa-miR-100-5p, hsa-miR-101-3p, hsa-miR-103a-3p, hsa-miR-107, hsa-miR-10b-5p, hsa-miR-1183, hsa-miR-1245b-3p, hsa-miR-1247-3p, hsa-miR-1249-5p, hsa-miR-1252-3p, hsa-miR-125a-3p, hsa-miR-126-5p, hsa-miR-1260b, hsa-miR-1262, hsa-miR-127-5p, hsa-miR-1277-5p, hsa-miR-1281,
hsa-miR-1288-5p, hsa-miR-1297, hsa-miR-1304-3p, hsa-miR-1307-3p, hsa-miR-130a-3p, hsa-miR-130b-3p, hsa-miR-130b-5p, hsa-miR-1321, hsa-miR-133a-5p, hsa-miR-1343-5p, hsa-miR-138-1-3p, hsa-miR-138-5p, hsa-miR-142-5p, hsa-miR-143-3p, hsa-miR-144-3p, hsa-miR-145-5p, hsa-miR-146a-5p, hsa-miR-1470, hsa-miR-147a, hsa-miR-151a-5p, hsa-miR-155-5p, hsa-miR-15a-5p, hsa-miR-16-5p, hsa-miR-181a-5p, hsa-miR-183-5p,
hsa-miR-186-5p, hsa-miR-190a-3p, hsa-miR-192-5p, hsa-miR-193b-3p, hsa-miR-200a-3p, hsa-miR-20b-5p, hsa-miR-21-5p, hsa-miR-210-3p, hsa-miR-212-3p, hsa-miR-215-5p, hsa-miR-216b-5p, hsa-miR-221-3p, hsa-miR-222-3p, hsa-miR-223-5p, hsa-miR-2276-3p, hsa-miR-2276-5p, hsa-miR-23a-3p, hsa-miR-24-3p, hsa-miR-25-3p, hsa-miR-2681-5p, hsa-miR-26a-5p, hsa-miR-26b-5p, hsa-miR-297, hsa-miR-29c-3p, hsa-miR-3074-3p,
hsa-miR-30a-5p, hsa-miR-30b-3p, hsa-miR-30b-5p, hsa-miR-31-5p, hsa-miR-3124-3p, hsa-miR-3133, hsa-miR-3140-3p, hsa-miR-3150a-3p, hsa-miR-3160-3p, hsa-miR-3175, hsa-miR-3180-5p, hsa-miR-3185, hsa-miR-3186-5p, hsa-miR-3199, hsa-miR-32-3p, hsa-miR-32-5p, hsa-miR-325, hsa-miR-329-3p, hsa-miR-331-3p, hsa-miR-335-5p, hsa-miR-340-5p, hsa-miR-34a-5p, hsa-miR-3529-5p, hsa-miR-3617-3p, hsa-miR-362-3p,
hsa-miR-3622a-5p, hsa-miR-363-3p, hsa-miR-3646, hsa-miR-365a-5p, hsa-miR-365b-5p, hsa-miR-3667-5p, hsa-miR-367-3p, hsa-miR-3671, hsa-miR-374b-5p, hsa-miR-375-3p, hsa-miR-378a-5p, hsa-miR-379-5p, hsa-miR-382-5p, hsa-miR-383-5p, hsa-miR-3908, hsa-miR-3911, hsa-miR-3913-3p, hsa-miR-3924, hsa-miR-3934-5p, hsa-miR-3941, hsa-miR-421, hsa-miR-423-3p, hsa-miR-423-5p, hsa-miR-424-5p, hsa-miR-425-3p,
hsa-miR-4269, hsa-miR-4273, hsa-miR-4277, hsa-miR-4284, hsa-miR-4299, hsa-miR-4310, hsa-miR-4311, hsa-miR-4465, hsa-miR-4469, hsa-miR-4477a, hsa-miR-4485-5p, hsa-miR-4487, hsa-miR-4502, hsa-miR-4510, hsa-miR-4511, hsa-miR-4524a-3p, hsa-miR-4524b-3p, hsa-miR-4638-5p, hsa-miR-4639-5p, hsa-miR-4640-3p, hsa-miR-4667-3p, hsa-miR-4668-5p, hsa-miR-4677-5p, hsa-miR-4679, hsa-miR-4691-3p,
hsa-miR-4693-5p, hsa-miR-4699-3p, hsa-miR-4701-3p, hsa-miR-4708-5p, hsa-miR-4710, hsa-miR-4712-5p, hsa-miR-4722-3p, hsa-miR-4726-3p, hsa-miR-4729, hsa-miR-4739, hsa-miR-4742-3p, hsa-miR-4753-3p, hsa-miR-4756-5p, hsa-miR-4762-5p, hsa-miR-4770, hsa-miR-4772-5p, hsa-miR-4774-5p, hsa-miR-4775, hsa-miR-4779, hsa-miR-4789-3p, hsa-miR-4793-3p, hsa-miR-483-3p, hsa-miR-484, hsa-miR-485-3p, hsa-miR-485-5p,
hsa-miR-491-5p, hsa-miR-493-5p, hsa-miR-495-5p, hsa-miR-498-5p, hsa-miR-500a-3p, hsa-miR-5011-5p, hsa-miR-504-5p, hsa-miR-505-5p, hsa-miR-508-5p, hsa-miR-5100, hsa-miR-5195-3p, hsa-miR-525-3p, hsa-miR-526b-5p, hsa-miR-539-5p, hsa-miR-542-3p, hsa-miR-545-5p, hsa-miR-548a-3p, hsa-miR-548ae-3p, hsa-miR-548ah-3p, hsa-miR-548aj-3p, hsa-miR-548aj-5p, hsa-miR-548am-3p, hsa-miR-548ao-5p, hsa-miR-548aq-3p, hsa-miR-548ar-3p,
hsa-miR-548at-5p, hsa-miR-548ax, hsa-miR-548az-3p, hsa-miR-548e-3p, hsa-miR-548f-3p, hsa-miR-548f-5p, hsa-miR-548g-5p, hsa-miR-548j-3p, hsa-miR-548x-3p, hsa-miR-548x-5p, hsa-miR-551b-5p, hsa-miR-558, hsa-miR-5585-3p, hsa-miR-5590-3p, hsa-miR-561-3p, hsa-miR-567, hsa-miR-568, hsa-miR-5696, hsa-miR-574-5p, hsa-miR-579-3p, hsa-miR-580-5p, hsa-miR-584-3p, hsa-miR-592, hsa-miR-603, hsa-miR-605-3p,
hsa-miR-605-5p, hsa-miR-606, hsa-miR-607, hsa-miR-6077, hsa-miR-6083, hsa-miR-6088, hsa-miR-6126, hsa-miR-6127, hsa-miR-6129, hsa-miR-6130, hsa-miR-6131, hsa-miR-6133, hsa-miR-615-3p, hsa-miR-633, hsa-miR-642a-5p, hsa-miR-644a, hsa-miR-6512-3p, hsa-miR-661, hsa-miR-664b-3p, hsa-miR-6715b-5p, hsa-miR-6720-5p, hsa-miR-6727-3p, hsa-miR-6731-5p, hsa-miR-6736-5p, hsa-miR-6739-3p,
hsa-miR-6741-3p, hsa-miR-6742-3p, hsa-miR-6747-3p, hsa-miR-676-5p, hsa-miR-6760-5p, hsa-miR-6763-5p, hsa-miR-6768-5p, hsa-miR-6776-5p, hsa-miR-6778-3p, hsa-miR-6797-5p, hsa-miR-6804-5p, hsa-miR-6809-3p, hsa-miR-6818-5p, hsa-miR-6825-5p, hsa-miR-6849-3p, hsa-miR-6853-3p, hsa-miR-6859-3p, hsa-miR-6867-5p, hsa-miR-6872-3p, hsa-miR-6873-5p, hsa-miR-6880-5p, hsa-miR-6887-3p, hsa-miR-6890-3p, hsa-miR-6892-3p, hsa-miR-6894-5p,
hsa-miR-7106-5p, hsa-miR-7156-5p, hsa-miR-7157-5p, hsa-miR-7161-3p, hsa-miR-764, hsa-miR-765, hsa-miR-766-3p, hsa-miR-766-5p, hsa-miR-767-5p, hsa-miR-770-5p, hsa-miR-7703, hsa-miR-7855-5p, hsa-miR-802, hsa-miR-8052, hsa-miR-8064, hsa-miR-8070, hsa-miR-8076, hsa-miR-8085, hsa-miR-8485, hsa-miR-877-3p, hsa-miR-92a-2-5p, hsa-miR-92a-3p, hsa-miR-92b-3p, hsa-miR-939-5p, hsa-miR-95-5p,
hsa-miR-96-5p, hsa-miR-98-5p, hsa-miR-99a-5p, hsa-miR-99b-3p, hsa-miR-99b-5p
